# CUX1-19635798-MULTIPLE HUMAN CANCER CELL TYPES-HUMAN

Organism: Homo sapiens
Source: Harmonizome dataset ChEA Transcription Factor Binding Site Profiles
Set type: transcription factor binding site profile
Association: gene-transcription factor binding site profile associations from low-throughput or high-throughput transcription factor functional studies
Measurement: association by data aggregation

Genes (2161):
AARS2, AASDHPPT, AATF, ABCA12, ABCA7, ABCA8, ABCB7, ABCB8, ABCB9, ABCC1, ABCC11, ABCC4, ABCC5, ABCD2, ABCE1, ABCF3, ABCG4, ABHD16A, ABHD2, ABLIM1, ABT1, ACAA1, ACAP3, ACHE, ACKR1,
ACSL5, ACSM3, ACT, ACTA2, ACTG2, ACTR1A, ACTR8, ACVR1, ACYP2, ADA, ADAM10, ADAM22, ADAM9, ADCK2, ADCY3, ADCY5, ADGRD2, ADGRF4, ADGRG1, ADGRG7, ADIPOQ, ADIPOR1, ADK, ADPRHL1, ADPRM,
ADRA2A, ADRB2, ADSS2, AFF1, AFG2A, AFP, AGA, AGO1, AGPAT4, AGT, AGTR2, AIFM1, AIG1, AIMP2, AIP, AJUBA, AK3, AKAP1, AKAP13, AKR1C1, AKT1, ALCAM, ALDH1A2, ALDH3B2, ALDH5A1,
ALDH7A1, ALG3, ALG9, ALKBH1, ALKBH3, ALPL, AMBP, AMD1, AMH, AMOTL2, AMY1A, AMY2A, ANAPC10, ANAPC4, ANGPT1, ANGPT2, ANGPTL1, ANKFY1, ANKRD10, ANKRD13A, ANKRD17, ANKS1A, ANO2, ANO3, ANP32A,
ANP32E, ANTXR2, ANXA3, ANXA5, ANXA7, AP1M1, AP1M2, AP2A1, AP3M1, AP3M2, AP3S2, AP4M1, AP5M1, APBA2, APBB3, APCS, APEH, APIP, APLN, APOBR, APOC1, APOF, APOL1, APOL3, APOL4,
APOL5, APTX, AQP11, AQP4, AQP5, AQP8, ARF1, ARF3, ARF4, ARF6, ARFGEF2, ARFGEF3, ARHGAP11A, ARHGAP18, ARHGAP21, ARHGAP26, ARHGAP32, ARHGAP6, ARHGDIB, ARHGEF10, ARHGEF2, ARHGEF7, ARID4A, ARIH1, ARL1,
ARL2BP, ARL4A, ARL5A, ARL5B, ARL6, ARL6IP5, ARMC8, ARMCX2, ARPP21, ART1, ARV1, ASAH2, ASB10, ASB3, ASIC1, ASPH, ASPM, ATAD2, ATAT1, ATF5, ATF6, ATF7, ATF7IP, ATG4A, ATG4B,
ATL1, ATOX1, ATP11B, ATP1A3, ATP2A2, ATP5F1B, ATP5MC1, ATP5MC3, ATP6AP2, ATP6V0D1, ATP6V1C1, ATP6V1F, ATP6V1G2, ATP7B, ATR, ATRX, ATXN1, AURKA, AUTS2, AXIN2, B2M, B3GALNT1, B3GAT3, B3GNT8, B4GALT2,
BACH2, BAG6, BAMBI, BANF1, BANF2, BAZ2A, BBOF1, BBS2, BBS4, BCAR3, BCAS1, BCKDHA, BCL2L12, BCL2L13, BCL3, BCO2, BCS1L, BDKRB1, BDNF, BEND6, BEST4, BFSP1, BHLHE40, BIRC2, BIRC3,
BKGD, BLK, BLM, BLOC1S6, BLZF1, BMF, BMX, BNIP2, BPIFA4P, BPIFC, BPTF, BRCA1, BRD1, BRD2, BRF1, BRI3, BRIP1, BRK1, BSG, BTBD3, BTF3, BTG2, BTLA, BZW1, C12orf57,
C14orf119, C1QB, C1R, C1S, C2CD5, C4A, C4BPA, C6, C6orf62, C7orf25, C8B, C8G, CA1, CA6, CABP1, CABP2, CACNA1E, CACNB2, CAD, CAGE1, CALCB, CALM2, CAMKK1, CAMLG, CAPN1,
CAPN11, CAPN2, CAPNS1, CAPRIN1, CAPS2, CAPZA2, CAPZB, CARD11, CASP2, CAST, CAVIN1, CAVIN2, CAVIN3, CBR3, CBX5, CCDC28A, CCDC50, CCDC88C, CCKAR, CCL17, CCL2, CCL28, CCL3, CCL8, CCN2,
CCN3, CCNA2, CCNB1IP1, CCNG1, CCNG2, CCNH, CCNI, CCPG1, CCRL2, CCSER2, CCT3, CCT6B, CCT7, CCT8, CD14, CD151, CD163, CD180, CD1A, CD1C, CD200R1, CD22, CD226, CD2AP, CD302,
CD3D, CD3E, CD53, CD59, CD68, CD79B, CD80, CD84, CD86, CD99L2, CDC23, CDC25A, CDC25B, CDC25C, CDC42, CDC45, CDC5L, CDC7, CDCA3, CDCA7, CDCP1, CDH12, CDH2, CDH22, CDIP1,
CDK11A, CDK14, CDK2, CDK2AP1, CDK5, CDK6, CEACAM5, CEBPZ, CELA3B, CENPF, CENPL, CENPQ, CENPV, CEP170, CEP350, CEP68, CEP70, CEPT1, CES2, CETP, CFAP298, CFAP68, CFB, CFDP1, CFHR4,
CFL1, CGB2, CGB3, CGB5, CGRRF1, CHAF1A, CHCHD5, CHEK1, CHFR, CHI3L1, CHMP3, CHODL, CHRM2, CHRNA6, CHST5, CIB1, CIITA, CILK1, CKAP2, CKLF, CLCA2, CLCN1, CLCN3, CLCNKB, CLDN12,
CLDN17, CLDN4, CLECL1, CLK3, CLN6, CLNS1A, CLPS, CLPTM1, CLTA, CLU, CLUH, CMTM8, CNIH1, CNOT3, CNR1, CNTNAP4, CNTNAP5, CNTROB, COG3, COG7, COL12A1, COL14A1, COL23A1, COL8A2, COLEC10,
COMMD1, COMMD7, COP1, COPB2, COPS3, COPS5, COPS7A, COPZ1, COQ4, COQ6, COX6B1, COX6B2, COX6C, COX7C, CP, CPA4, CPSF2, CPT1B, CRADD, CRCT1, CREB3L2, CREB3L4, CREB5, CREBZF, CRELD1,
CRIM1, CRISP1, CRISP3, CRKL, CRLF1, CRTAC1, CRYGA, CSE1L, CSF1R, CSGALNACT1, CSH1, CSHL1, CSN2, CSNK2A2, CSNK2B, CSRP3, CST8, CSTB, CSTF1, CSTF2T, CTBP1, CTF1, CTH, CTNNA3, CUL2,
CUTA, CUTC, CUX1, CWC15, CXCL1, CXCL12, CXCL16, CXCL2, CXCL3, CXCR5, CXXC1, CYB5B, CYP21A2, CYP2A7, CYP3A43, CYP3A5, CYP46A1, CYP51A1, CYSLTR1, CYTIP, DAB2IP, DACH1, DACT1, DAD1, DAZAP2,
DBT, DCAF11, DCAF12L1, DCAF4, DCK, DCLRE1B, DCLRE1C, DCN, DCP1B, DCPH1, DCSTAMP, DCTD, DCTN3, DCTN4, DCUN1D1, DDHD1, DDI2, DDIT4, DDOST, DDT, DDX18, DDX23, DDX27, DDX39A, DDX50,
DEF6, DEFA4, DEGS1, DEK, DEPDC1B, DERL2, DGKD, DGKZ, DGUOK, DHRS9, DHX30, DHX35, DHX38, DKK4, DLAT, DLEU1, DLEU2, DLGAP1, DLGAP5, DLST, DMBX1, DMP1, DNAAF11, DNAAF2, DNAI7,
DNAJA3, DNAJB1, DNAJB12, DNAJB2, DNAJB4, DNAJC1, DNAJC28, DNAJC3, DNAL1, DNASE2B, DNM2, DNMT3B, DNTT, DOK5, DOLPP1, DOP1A, DPH3, DPM1, DR1, DRC4, DRD3, DSC2, DSCR8, DSCR9, DSN1,
DST, DTD2, DTNA, DTYMK, DUSP10, DUSP11, DUSP18, DUSP19, DUSP21, DUSP22, DUSP4, DUSP5, DUSP8, DYNC1LI1, DYRK1B, EBP, EDARADD, EDC4, EDEM2, EDN1, EDN3, EDNRA, EDNRB, EEF1A1, EEF1E1,
EEF2, EEFSEC, EFNB1, EFTUD2, EGF, EGFL6, EGLN1, EGLN2, EGR1, EGR2, EHD3, EHD4, EHF, EID1, EIF2AK3, EIF2B5, EIF2S2, EIF3E, EIF4A2, EIF4E, EIF4ENIF1, ELAC2, ELAPOR1, ELF3, ELK1,
ELL, ELL2, ELMO1, ELMO2, ELOVL5, EMC1, EMG1, EML4, EMP1, EMP3, ENG, ENO2, ENO3, ENOX2, ENPP1, EPB41, EPB41L1, EPB41L2, EPHA3, EPN1, EPPIN, EPS8L1, ERAL1, ERAP1, ERAP2,
ERAS, ERCC4, ERMAP, ERP44, ESD, ESR1, ESYT1, ETFDH, ETV1, EVC, EVI2B, EXO1, EXOSC2, EXOSC9, EYA4, F13A1, F2RL2, FABP5, FABP7, FADS2, FAM114A2, FAM13B, FAM153A, FAM162A, FAM171B,
FAN1, FANCD2, FANCM, FARSA, FAS, FBLN2, FBLN5, FBXL8, FBXO16, FBXO24, FBXO34, FBXO4, FBXW2, FBXW5, FCER1A, FCER2, FCGR1A, FCGR2B, FCRL1, FCRL5, FCRLA, FCSK, FDFT1, FECH, FEM1B,
FER, FETUB, FGF12, FGF21, FGF5, FGF9, FGFBP1, FGL1, FH, FIGNL1, FILIP1, FKBP14, FKBP1A, FKBP3, FKBP5, FKBP7, FKBP8, FLAD1, FLJ38379, FLNA, FLOT1, FLOT2, FLT4, FLVCR2, FMO1,
FMO4, FNBP4, FOXC1, FOXG1, FOXN3, FOXP4, FOXRED1, FPGS, FRA10AC1, FRG1, FRS3, FTSJ1, FURIN, FUT3, FUT7, FUT8, FXYD6, FZR1, G3BP1, G3BP2, GABARAPL2, GABBR1, GABRP, GADD45G, GALK2,
GALR3, GALT, GAN, GARIN1B, GARIN2, GARS1, GAS7, GATA6, GATAD1, GBA1, GBP1, GCKR, GCLC, GCLM, GCNT2, GCSAM, GET3, GGCT, GH1, GH2, GHRL, GIMAP1, GIMAP5, GIMAP8, GIPR,
GJA10, GJD4, GLB1, GLCCI1, GLG1, GLMN, GLRA3, GLRX, GMDS, GMFB, GNAI1, GNAI2, GNAI3, GNAQ, GNAT2, GNB3, GNB5, GNE, GNG2, GNMT, GNRH2, GOLGA2, GOLGA6A, GOLGB1, GOLT1A,
GOSR1, GPALPP1, GPANK1, GPC1, GPC2, GPC4, GPC6, GPER1, GPN1, GPR141, GPR151, GPR161, GPR183, GPR19, GPR3, GPR39, GPR65, GPR84, GPR87, GPSM3, GRB2, GRHPR, GRIA3, GRID1, GRIK2,
GRIN2B, GRK5, GRM1, GRPEL2, GRWD1, GSDME, GSN, GSTA4, GSTM5, GSTT1, GSX1, GTF2A1, GTF2B, GTF2F2, GTF2H3, GTF2IRD1, GTF3C2, GTF3C4, GTF3C5, GTF3C6, GTPBP1, GUSB, GYG2, GZF1, GZMA,
H1-1, H1-3, H2AC11, H2AC12, H2AC18, H2AC20, H2AC6, H2AC8, H2AZ1, H2BC12, H2BC14, H2BC15, H2BC26, H2BC3, H2BC5, H3-3A, H3C10, H3C3, H3C4, H3C8, H4C14, H4C2, H4C6, H4C8, HADHA,
HADHB, HARS2, HAS2, HAT1, HBG1, HBP1, HCG4, HCN3, HCRTR1, HCST, HDAC1, HDAC8, HDHD5, HELLS, HERC1, HERPUD1, HHLA1, HHLA2, HIBCH, HILPDA, HINT1, HIPK1, HIPK2, HIVEP3, HK2,
HLA-A, HLA-B, HLA-C, HLA-DMB, HMG20A, HMGB2, HMGCR, HMGN1, HMGXB4, HNF4A, HNMT, HNRNPC, HNRNPH1, HNRNPH2, HNRNPK, HNRNPL, HNRNPR, HOMER3, HOMEZ, HOXA11, HOXA2, HOXB5, HOXC11, HOXD3, HRG,
HS3ST3B1, HS6ST1, HSD17B4, HSD17B7, HSD3B2, HSP90AA1, HSPA13, HSPA1B, HSPA5, HSPA6, HSPA8, HSPBAP1, HTR4, HTR7, HTRA1, HYCC1, IARS1, ID3, ID4, IER2, IFI30, IFI6, IFIT2, IFIT5, IFNA16,
IFNAR1, IFNE, IFNLR1, IFRD1, IFT52, IFT74, IGBP1, IGF2BP2, IGF2BP3, IGL, IGLJ3, IGSF3, IKBKB, IKBKG, IL13RA1, IL1A, IL21R, IL22RA1, IL24, IL2RA, IL33R, IL5RA, ILF2, IMP3, IMP4,
IMPDH1, ING3, INHBE, INO80B, INPP5A, INSM2, INVS, IPCEF1, IPMK, IPO13, IPO8, IQGAP1, IRF2BP2, ITFG2, ITGB1, ITGB1BP2, ITGB2, ITGB3BP, ITGB7, ITGBL1, ITIH4, ITK, ITPA, ITSN2, JADE2,
JMJD1C, JTB, JUNB, KAT7, KBTBD3, KCNE1, KCNE4, KCNIP3, KCNIP4, KCNJ10, KCNJ16, KCNK9, KCNN3, KCNS1, KCTD15, KDM2A, KDM5B, KDM5D, KEAP1, KHDC4, KHNYN, KHSRP, KIAA0586, KIAA0930, KIAA1143,
KIF11, KIF15, KIF20A, KIF2C, KIF3B, KIF9, KIFAP3, KIFC3, KIR2DL4, KIRREL3, KITLG, KLF9, KLHL40, KLHL6, KLHL7, KLK5, KLRC4, KMO, KMT2C, KNL1, KNTC1, KPNA6, KRIT1, KRR1, KRT26,
KRTAP1-5, KRTAP4-7, KYNU, L1CAM, LAMP5, LAPTM4A, LAPTM4B, LAPTM5, LAT, LATS1, LBR, LCA5, LCK, LCOR, LDHAL6B, LDLR, LDLRAD4, LEAP2, LENG1, LGMN, LGR6, LHB, LIAS, LILRA3, LIMA1,
LIMS1, LIN37, LINC00312, LINC00339, LINC00852, LINC01547, LIPT1, LMNB1, LMO1, LMO2, LNX1, LOC158435, LOC283887, LOC284837, LOC286359, LORICRIN, LOXL3, LOXL4, LPAR6, LRIG1, LRP11, LRP3, LRR1, LRRC8B, LRRFIP2,
LRRN2, LRRTM3, LSM14B, LSM5, LSP1, LSR, LTA4H, LTBP1, LTBP2, LUC7L2, LY6D, LY86, LYN, LYZ, MAD2L1, MADD, MAEA, MAF1, MAGEA2, MAGEA3, MAGEA8, MAGEF1, MAL2, MAML2, MAN2C1,
MANEA, MANF, MAP1S, MAP3K12, MAP3K5, MAP3K7, MAP3K7CL, MAP4K5, MAPK15, MAPK6, MAPKAPK5, MARCKS, MAST2, MATN1, MAX, MB, MBD2, MBNL2, MCCC2, MCM10, MCM2, MCM3, MCM7, MCOLN1, MCRS1,
MCTS1, MCUR1, MDH1, MECR, MED14, MED15, MED27, MED30, MED8, MEF2D, MEFV, MEGF10, MEGF8, MEIS1, MEOX1, MEST, METAP1, METTL2A, MFAP1, MFAP3, MFN2, MFRP, MGARP, MGAT1, MGAT4A,
MGAT4B, MGC40069, MGMT, MGP, MGST3, MIA2, MIB1, MICA, MICAL1, MICB, MIP, MIPOL1, MIS12, MITF, MLH1, MLIP, MMAB, MMADHC, MMP10, MMP11, MMP12, MMP23B, MMUT, MNAT1, MNS1,
MOCS1, MOCS3, MON1B, MORF4, MORF4L1, MOV10, MPHOSPH9, MPI, MPPED1, MPZ, MPZL2, MRGPRX1, MRGPRX3, MRGPRX4, MRPL1, MRPL11, MRPL27, MRPL30, MRPL37, MRPL42, MRPL43, MRPL9, MRPS15, MRPS16, MRPS18A,
MRPS2, MRPS21, MRPS24, MRPS27, MRPS30, MRPS33, MRPS9, MRRF, MRTFB, MRTO4, MS4A1, MS4A8, MSANTD4, MSH4, MSH6, MSL3, MSMB, MT1G, MT1X, MTBP, MTDH, MTERF1, MTF2, MTFR1, MTMR11,
MTMR4, MTMR8, MTOR, MTR, MTREX, MTRF1L, MUCL3, MUS81, MVK, MVP, MXI1, MYC, MYD88, MYF6, MYH10, MYL5, MYLK, MYNN, MYT1, N4BP2L2, NAA10, NAALAD2, NAIP, NAP1L1, NAP1L2,
NAP1L4, NAT8B, NBL1, NBN, NBR1, NBR2, NCALD, NCAM1, NCOA5, NCOA7, NCSTN, NDC80, NDP, NDST2, NDST4, NDUFA13, NDUFA2, NDUFA5, NDUFA7, NDUFAF4, NDUFAF5, NDUFAF7, NDUFB9, NDUFS2, NDUFV3,
NEB, NECTIN4, NEDD9, NEFL, NEK11, NEK6, NEK8, NEMF, NEUROD6, NFE2L2, NFIL3, NFKBIA, NFXL1, NFYC, NGDN, NGF, NHS, NIF3L1, NINJ1, NISCH, NKAIN4, NKIRAS1, NKRF, NKTR, NKX2-3,
NKX3-2, NLRP4, NLRX1, NME2, NMNAT2, NMNAT3, NNMT, NNT, NOC3L, NOD1, NOLC1, NOP16, NOP2, NOS2, NOS3, NOSIP, NOTCH4, NPAS3, NPFFR1, NPPA, NPR3, NPTX2, NPY, NR1H3, NR1H4,
NR1I2, NR2C1, NRBP1, NRM, NRSN2, NSFL1C, NSMF, NT5C1B, NT5C3A, NUBP1, NUBPL, NUDT14, NUDT2, NUDT21, NUDT6, NUMA1, NUP160, NUP37, NUP43, NUP62, NUP85, NUP88, NUSAP1, NXPH3, NXT2,
OAT, OCLN, ODF4, OGA, OGT, OIP5, OLFM2, OLFML3, OLIG2, OPA1, OPA3, OPN3, OPRL1, OR2C3, OR2F1, OR2H1, OR5P2, OR6W1P, ORC1, ORC3, ORC6, OS9, OSBP, OSBPL10, OSGEPL1,
OTOF, OXER1, P2RX1, P2RX3, P2RY8, P3H1, P3H2, PA2G4, PABPC1, PABPN1, PACSIN2, PAF1, PAFAH2, PAICS, PAK2, PALS2, PAM, PAN2, PANK1, PAQR8, PARD6A, PARG, PARK7, PARM1, PARP11,
PARP3, PART1, PATJ, PAXBP1, PBK, PCDH10, PCDH11Y, PCDHB13, PCDHB15, PCDHB16, PCDHB3, PCDHB5, PCDHB7, PCDHB8, PCK1, PCM1, PCMT1, PCYT1A, PCYT1B, PDCD10, PDCD4, PDCD7, PDE10A, PDE11A, PDE4D,
PDE5A, PDE6D, PDE7A, PDHX, PDK1, PDLIM2, PDLIM4, PDSS1, PDXP, PEA15, PEMT, PEX13, PEX26, PEX6, PEX7, PFDN1, PFDN4, PGBD2, PGBD4, PGLYRP1, PGLYRP4, PGR, PHF20, PHF20L1, PHF3,
PHF6, PHIP, PHKA2, PHLDB2, PHTF1, PHTF2, PI16, PI4KB, PIAS4, PIGC, PIGM, PIGN, PIGS, PIK3CG, PIK3R1, PILRB, PIM2, PIN4, PIP4K2B, PITHD1, PJA2, PKD1, PKHD1, PKIB, PKLR,
PKN2, PKNOX1, PKP2, PLA2R1, PLAC8, PLCB1, PLCG2, PLEKHA3, PLEKHA8, PLEKHB1, PLGRKT, PLK2, PLK3, PLOD3, PLPP1, PLPP5, PLSCR2, PMCH, PMCHL1, PMCHL2, PMEL, PMFBP1, PMM2, PMP22, PMPCB,
PMS1, PMS2P3, PMS2P5, PNLDC1, PNN, PNP, PNPLA8, POC1B, POFUT4, POLA1, POLA2, POLD2, POLD3, POLD4, POLDIP3, POLE2, POLG, POLR1B, POLR1C, POLR2A, POLR2E, POLR2H, POLR2L, POLR2M, POLR3A,
POLR3B, POLR3C, POLR3E, POLR3K, POMZP3, PON1, POP1, POPDC1, POSTN, POU2AF1, POU5F1, PPARG, PPBP, PPFIA1, PPHLN1, PPIB, PPIE, PPIH, PPIL1, PPIL3, PPM1G, PPM1H, PPM1L, PPME1, PPOX,
PPP1R11, PPP1R1B, PPP1R2, PPP1R36, PPP1R3D, PPP2CA, PPP2R5B, PPP2R5C, PPP2R5E, PPP3CB, PPP4R1, PPP5C, PPT1, PQBP1, PRADC1, PRAM1, PRAME, PRC1, PRCC, PRCP, PRDM13, PRDM8, PRDM9, PRDX1, PRDX3,
PRDX5, PREP, PREX1, PRICKLE1, PRICKLE2, PRICKLE3, PRKAR1A, PRKCI, PRKD3, PRLHR, PRMT1, PRMT5, PRO2012, PRORP, PRP4K, PRPF31, PRPF39, PRPF4, PRPS1, PRPSAP2, PRRC2C, PRRG2, PRRG4, PRSS2, PSAT1,
PSENEN, PSIP1, PSMA1, PSMB1, PSMB2, PSMB3, PSMB5, PSMB7, PSMB9, PSMC4, PSMD13, PSMD14, PSMD9, PSME2, PSME3, PSORS1C1, PSRC1, PTBP1, PTBP3, PTF1A, PTGFR, PTGR2, PTGS1, PTHLH, PTK2,
PTMA, PTOV1, PTPN2, PTPN22, PTPRC, PTPRF, PTPRO, PTPRR, PUM1, PURA, PXDC1, PXN, QDPR, QRSL1, R3HDM1, RAB11A, RAB14, RAB27A, RAB27B, RAB30, RAB34, RAB36, RAB37, RAB5B, RAB5IF,
RAB6B, RABGGTB, RABL2A, RAC2, RACGAP1, RACGAP1P1, RACK1, RAD23B, RAD51, RALGAPB, RAMP1, RANGAP1, RANGRF, RAP1A, RAP1B, RAP2C, RAPGEF6, RAPH1, RARB, RARS1, RARS2, RASGRP3, RASGRP4, RASIP1, RASSF9,
RAVER1, RBBP5, RBBP6, RBBP7, RBCK1, RBM23, RBM3, RBM39, RBM48, RBM6, RBM7, RBM8A, RBMS3, RC3H2, RCBTB1, RCHY1, RCL1, RCN1, RD3, RDH11, REXO4, RFX3, RFX5, RGPD6, RGR,
RGS13, RGS19, RGS2, RHCE, RHEBL1, RHOBTB3, RHOH, RHOJ, RIDA, RIF1, RIN1, RING1, RIOK1, RIPOR3, RNASE2, RNASE4, RNASEH1, RND2, RND3, RNF115, RNF121, RNF128, RNF13, RNF139, RNF144B,
RNF17, RNF38, RNF44, RNF6, RNGTT, RNMT, RNPEP, ROBO1, ROBO3, ROBO4, RP2, RPA2, RPA3, RPF2, RPIA, RPL14, RPL15, RPL17, RPL18, RPL19, RPL21, RPL22, RPL23A, RPL27, RPL28,
RPL3, RPL31, RPL36A, RPL37, RPP21, RPP25L, RPP30, RPS11, RPS12, RPS13, RPS16, RPS18, RPS19, RPS24, RPS27A, RPS28, RPS29, RPS4X, RPS6KA3, RPS6KB1, RPS6KL1, RPS8, RRAGA, RRAGC, RRP1B,
RRP7A, RRP9, RSRP1, RSU1, RTKN, RTN1, RTN4, RTN4IP1, RTTN, RUBCNL, RUFY1, RUNX1, RUNX1T1, RUNX3, RUVBL1, RWDD1, RXFP2, S100A6, S100A9, SALL4, SAMD4A, SAP18, SARS1, SASH1, SASH3,
SAT1, SATB2, SCAMP1, SCAND1, SCAPER, SCFD1, SCFD2, SCG5, SCGB1A1, SCGB1C1, SCGB1D2, SCGB3A2, SCIN, SCN10A, SCN4B, SCN7A, SCO1, SCO2, SCOC, SCP2, SCYL3, SDCCAG8, SDHAF4, SDHC, SDHD,
SDR9C7, SEC22A, SEC23A, SEC61B, SEH1L, SELENOH, SELENOK, SELENOW, SELL, SELPLG, SEM1, SEMA3A, SEMA4C, SEMA6C, SERINC1, SERINC3, SERPINB6, SERPINB8, SERPINI1, SERTAD1, SETDB2, SETMAR, SF1, SF3B3, SFPQ,
SGK3, SH3GL1, SH3PXD2B, SHC3, SHISA5, SIGLECL1, SIL1, SIN3A, SIVA1, SIX1, SIX4, SKAP2, SKI, SKP1, SLAIN2, SLAMF1, SLC10A6, SLC12A3, SLC12A5, SLC12A9, SLC16A1, SLC16A6, SLC17A6, SLC17A8, SLC18A2,
SLC18B1, SLC19A2, SLC1A3, SLC22A4, SLC22A5, SLC23A1, SLC23A3, SLC25A1, SLC25A13, SLC26A10P, SLC2A1, SLC2A2, SLC2A3, SLC31A1, SLC33A1, SLC35A4, SLC35B1, SLC35G5, SLC35H1, SLC36A1, SLC38A6, SLC39A1, SLC39A11, SLC39A14, SLC39A9,
SLC3A2, SLC52A3, SLC60A2, SLC67A1, SLC6A14, SLC6A16, SLC7A10, SLC7A5P1, SLC7A6, SLC8A3, SLC9A6, SLC9A8, SLIRP, SLPI, SLX9, SMAD9, SMAP1, SMARCA2, SMARCA4, SMC1A, SMC2, SMC3, SMC4, SMCO4, SMG1,
SMIM3, SMO, SMOX, SMYD1, SNAPC4, SND1, SNIP1, SNPH, SNRNP70, SNRPB, SNRPD2, SNTB2, SNW1, SNX13, SOAT2, SOD1, SORBS1, SORBS2, SORT1, SOX11, SOX30, SOX4, SOX5, SOX8, SP2,
SPAG5, SPAST, SPATA16, SPATA4, SPATC1L, SPDYA, SPG21, SPIN2A, SPINK7, SPINT2, SPN, SPP2, SPRY1, SPTA1, SPTSSA, SPZ1, SREK1, SRF, SRP14, SRP9, SRPRA, SRRT, SRSF1, SRSF3, SRSF7,
SRSF8, SS18, SSH1, SSR3, SSTR1, SSTR2, SSX1, SSX5, ST14, ST3GAL6, ST6GALNAC3, ST6GALNAC6, STAG2, STAG3, STAM, STAM2, STAMBPL1, STAT5B, STIM2, STIP1, STK11IP, STK24, STMN2, STRADB, STRC,
STX10, STX12, STX2, STXBP1, STXBP3, STXBP4, STXBP5, SUB1, SUCLG1, SUFU, SULF1, SUPT16H, SUPV3L1, SURF2, SUV39H1, SVIL, SYDE1, SYN3, SYNJ2, SYNJ2BP, SYNPO, SYPL1, SYT7, SYTL2, SYVN1,
TAAR6, TAB2, TACR2, TACR3, TADA1, TAF11, TAF12, TAF15, TAF1A, TAF6, TAF9B, TAGLN2, TAPBP, TAPBPL, TARDBP, TAS2R40, TAS2R41, TAS2R60, TAS2R7, TAS2R8, TAT, TATDN1, TBC1D20, TBC1D3, TBC1D32,
TBL1X, TBL2, TBP, TBX2, TBXA2R, TBXAS1, TCEAL1, TCERG1, TCF4, TCIM, TCL6, TCOF1, TEAD2, TEAD4, TEDC1, TENT4A, TENT5A, TERF1, TESK2, TEX261, TFAM, TFEC, TFIP11, TGFBR1, TGFBR2,
TGIF1, TGM7, TGS1, THAP10, THAP12, THAP4, THAP6, THAP9, THBS1, THEM4, THEMIS2, THRAP3, TIMM10, TIMM10B, TIMM23, TIMM44, TIMM8A, TIMM8B, TIMM9, TIMP3, TJAP1, TLR1, TLR4, TLR9, TM2D2,
TM4SF1, TM4SF4, TMBIM6, TMED1, TMEFF2, TMEM131L, TMEM14B, TMEM184B, TMEM208, TMEM245, TMEM47, TMEM50B, TMEM63A, TMEM97, TMF1, TMOD1, TMOD4, TMPRSS11E, TMPRSS3, TMX4, TNFAIP3, TNFAIP6, TNFRSF14, TNFRSF19, TNFRSF21,
TNFRSF8, TNFSF10, TNFSF13B, TNFSF15, TNFSF4, TNK1, TNK2, TOGARAM1, TWNK, WASHC5, ZNF875

Study: PMID:19635798
